Disease: diabetic neuropathy
Species: Mus musculus
Database: Rat Genome Database disease ontology annotations
Description: Peripheral, autonomic, and cranial nerve disorders that are associated with DIABETES MELLITUS. These conditions usually result from diabetic microvascular injury involving small blood vessels that supply nerves (VASA NERVORUM). Relatively common conditions which may be associated with diabetic neuropathy include third nerve palsy (see OCULOMOTOR NERVE DISEASES); MONONEUROPATHY; mononeuropathy multiplex; diabetic amyotrophy; a painful POLYNEUROPATHY; autonomic neuropathy; and thoracoabdominal neuropathy. (From Adams et al., Principles of Neurology, 6th ed, p1325)
Identifier: DOID:9743
Synonyms: asymmetric diabetic proximal motor neuropathy; diabetic amyotrophies; Diabetic Amyotrophy; diabetic asymmetric polyneuropathies; Diabetic Asymmetric Polyneuropathy; diabetic mononeuropathies
Parent terms: is a peripheral nervous system disease; is a neuropathy; is a Diabetes Complications
Child terms with annotated genes: diabetic autonomic neuropathy (1); diabetic polyneuropathy (1); Diabetic Foot (18)
Evidence codes: IAGP association of genotype and phenotype; IDA direct assay; IMP mutant phenotype; ISO sequence orthology

Genes annotated directly (67):
- Il1b (interleukin 1 beta): treatment, ISO PMID:23280817
- Bdnf (brain derived neurotrophic factor): ISO PMID:20557422 | treatment, ISO PMID:31601968
- Mmp9 (matrix metallopeptidase 9): ISO from CTD PMID:20213226
- Usp15 (ubiquitin specific peptidase 15): ISO from CTD PMID:35478295
- Ngf (nerve growth factor): ISO PMID:12469361
- Vegfa (vascular endothelial growth factor A): treatment, ISO PMID:26201024
- Ghrl (ghrelin): ISO PMID:19733151
- Chrm2 (cholinergic receptor, muscarinic 2, cardiac): ISO from CTD PMID:20624991
- Lepr (leptin receptor): ISO from CTD PMID:24263156
- Insr (insulin receptor): ISO from CTD PMID:18331706; ISO PMID:18331706
- Alox15 (arachidonate 15-lipoxygenase): IMP PMID:20724598
- Tnf (tumor necrosis factor): treatment, ISO PMID:23280817
- Parp1 (poly (ADP-ribose) polymerase family, member 1): IMP PMID:17976390; IMP PMID:21978940
- Cav1 (caveolin 1, caveolae protein): IMP PMID:19675140
- Vcam1 (vascular cell adhesion molecule 1): ISO PMID:19414982
- Trpv1 (transient receptor potential cation channel, subfamily V, member 1): ISO PMID:15513920
- F7 (coagulation factor VII): ISO PMID:10468085
- Fgf2 (fibroblast growth factor 2): ISO PMID:16644707
- Ntrk1 (neurotrophic tyrosine kinase, receptor, type 1): ISO PMID:12469361
- Bad (BCL2-associated agonist of cell death): treatment, ISO PMID:24288572
- Adra2b (adrenergic receptor, alpha 2b): ISO PMID:17516297
- Bdkrb1 (bradykinin receptor, beta 1): ISO PMID:20587056
- Ifng (interferon gamma): ISO PMID:19608431
- Tgfb3 (transforming growth factor, beta 3): ISO PMID:18406405
- Igf1 (insulin-like growth factor 1): ISO PMID:17194636; ISO PMID:19264110 | treatment, IDA PMID:18545223
- Aldh2 (aldehyde dehydrogenase 2, mitochondrial): IAGP PMID:15318096; ISO PMID:15318096
- Akr1b1 (aldo-keto reductase family 1 member B): ISO PMID:16900242 | susceptibility, ISO PMID:9489533
- Becn1 (beclin 1, autophagy related): treatment, ISO PMID:25824552
- Ucp3 (uncoupling protein 3 (mitochondrial, proton carrier)): susceptibility, ISO PMID:16373902
- Mir499 (microRNA 499): disease progression, ISO PMID:29108839
- Mme (membrane metallo endopeptidase): ISO from CTD PMID:20148083
- Grm5 (glutamate receptor, metabotropic 5): ISO from CTD PMID:19840219
- Mpz (myelin protein zero): treatment, ISO PMID:22158827
- Ngfr (nerve growth factor receptor (TNFR superfamily, member 16)): ISO PMID:12469361
- Fto (FTO alpha-ketoglutarate dependent dioxygenase): susceptibility, ISO PMID:29154870
- Ptgs2 (prostaglandin-endoperoxide synthase 2): ISO PMID:17720896; ISO PMID:21951301
- Sigmar1 (sigma non-opioid intracellular receptor 1): treatment, ISO PMID:36373991
- Sord (sorbitol dehydrogenase): resistance, ISO PMID:15755558
- Trpa1 (transient receptor potential cation channel, subfamily A, member 1): ISO PMID:22133672
- Plat (plasminogen activator, tissue): ISO PMID:17636064
- Ggt1 (gamma-glutamyltransferase 1): ISO PMID:11311965
- Hhip (Hedgehog-interacting protein): ISO PMID:19515211
- Cnr1 (cannabinoid receptor 1): ISO PMID:18810243
- Tgfb1 (transforming growth factor, beta 1): ISO from CTD PMID:16696316; ISO PMID:18406405
- Tlr4 (toll-like receptor 4): ISO from CTD PMID:14693986; ISO PMID:22910613 | susceptibility, ISO PMID:14693986
- Mmp2 (matrix metallopeptidase 2): ISO from CTD PMID:20213226
- Ucp2 (uncoupling protein 2 (mitochondrial, proton carrier)): susceptibility, ISO PMID:16373902
- Sgk1 (serum/glucocorticoid regulated kinase 1): ISO from CTD PMID:16696316
- Pgf (placental growth factor): ISO PMID:21056561
- Tgfb2 (transforming growth factor, beta 2): ISO PMID:18406405
- Ager (advanced glycosylation end product-specific receptor): treatment, IMP PMID:22171162
- Retn (resistin): ISO PMID:17919381
- Ccl5 (C-C motif chemokine ligand 5): ISO PMID:19276232
- Mapk14 (mitogen-activated protein kinase 14): ISO PMID:18579738
- Casp3 (caspase 3): ISO from CTD PMID:12502508; ISO PMID:19555701
- Lrrk2 (leucine-rich repeat kinase 2): ISO PMID:24810053
- Mbp (myelin basic protein): ISO PMID:23735240
- Nos2 (nitric oxide synthase 2, inducible): IAGP PMID:18802679
- Cd63 (CD63 antigen): ISO PMID:10547212
- Ntf3 (neurotrophin 3): ISO from CTD PMID:11779407
- Ntrk2 (neurotrophic tyrosine kinase, receptor, type 2): treatment, ISO PMID:31601968
- Cat (catalase): ISO from CTD PMID:10780678
- Epo (erythropoietin): ISO PMID:14718663
- Mir497 (microRNA 497): ISO from CTD PMID:35478295
- Hgf (hepatocyte growth factor): ISO PMID:15734864; ISO from CTD PMID:26000320
- Nrg1 (neuregulin 1): treatment, ISO PMID:24288572
- Srebf1 (sterol regulatory element binding transcription factor 1): ISO PMID:19423844

Further genes annotated to more specific terms (13):
- Mir17 (microRNA 17)
- Hspa1b (heat shock protein family A (Hsp70) member 1B)
- Notch1 (notch 1)
- Mir210 (microRNA 210)
- Gja1 (gap junction protein, alpha 1)
- Adipoq (adiponectin, C1Q and collagen domain containing)
- Crp (C-reactive protein, pentraxin-related)
- Itgam (integrin alpha M)
- Hif1a (hypoxia inducible factor 1, alpha subunit)
- Mbl2 (mannose-binding lectin (protein C) 2)
- H19 (H19, imprinted maternally expressed transcript)
- Il15 (interleukin 15)
- Ptx3 (pentraxin related gene)
